# CDK20 (cyclin dependent kinase 20)

Organism: Homo sapiens
Source: KEA3, prePPI library
Content: binding partners predicted by PrePPI

Interacting proteins (205):
ABL2, AKT1, ANKK1, ANKMY2, ANKRD24, ANKRD37, ANKRD49, ANKRD52, ANKRD55, ARAF, ASB14, ASB4, ATP1A1, AURKA, AURKC, AXIN1, BCAR1, BMPR2, BTK, BUB1, CABLES2, CAMK1, CAMK2A, CAMK2B, CAMK4,
CAMKK1, CAMKK2, CCNA2, CCNB1, CCND1, CCND3, CCNE1, CCNH, CCNK, CDK1, CDK10, CDK12, CDK13, CDK14, CDK16, CDK2, CDK4, CDK5, CDK6, CDK7, CDK9, CDKL2, CDKL3, CETN2, CHUK,
CILK1, CIT, CLK1, CLK2, CLK3, CSK, CSNK1A1, CSNK1E, CSNK1G2, CSNK2A1, CSNK2A2, CSNK2A3, CSNK2B, CUL3, DAPK1, DAPK2, DAPK3, DDR1, DYRK1A, DYRK1B, EEF2, EGFR, ERBB2, ERC1, ESPN,
EZR, FANCD2, FKBP8, GRK2, GRK5, GSK3A, GSK3B, GTF2IRD1, GTF2IRD2, HIPK1, IKBKE, ILK, IRAK1, JAK3, KALRN, KIT, KSR2, LATS1, LATS2, LIMK1, LLGL2, LTK, MAGED2, MAK, MAP2K1,
MAP2K3, MAP2K7, MAP3K10, MAP3K11, MAP3K12, MAP3K14, MAP3K2, MAP3K20, MAP3K3, MAP3K4, MAP3K7, MAP3K8, MAP4K1, MAPK11, MAPK12, MAPK14, MAPK15, MAPK3, MAPK4, MAPK6, MAPK8IP1, MAPK8IP3, MAPKAPK2, MAPKAPK5, MARK2,
MARK3, MARK4, MAST2, MAST3, MATK, MOK, NEK10, NEK11, NEK3, NEK4, NEK5, NEK6, NEK9, NLK, NOP58, NOTCH1, NTPCR, OXSR1, PAK1, PAK2, PAK4, PANK4, PDGFRB, PDPK1, PHKG2,
PKN1, PLK1, PLK3, PLS3, PNCK, POLR2B, PPP1R27, PPP5C, PRKAA2, PRKACA, PRKACB, PRKAR1B, PRKAR2A, PRKCA, PRKCD, PRKCE, PRKCQ, PRKCZ, PRKD1, PRKG1, PSMB2, PSMB5, PSMC6, PSMD1, RAF1,
RASA1, RBBP4, ROCK1, ROCK2, RPS6KA1, RPS6KB1, RPS6KB2, SGK3, SIK1, SMC1A, SRC, STK11, STK25, STK32B, STK36, STUB1, TERF1, TESK1, TGFBR1, TNNI3K, TRAFD1, TRIB1, TRIB3, TRIM28, TTBK2,
ULK2, VRK3, WNK2, YWHAE, ZNF146
